dilated cardiomyopathy 1R
Homo sapiens, GenCC gene-disease validity submissions

Identifier: MONDO:0013261

Genes (1):
- ACTC1 (actin alpha cardiac muscle 1): moderate (autosomal dominant, ClinGen) PMID:9114002 PMID:9563954; strong (autosomal dominant, Labcorp Genetics (formerly Invitae)) PMID:9563954 PMID:19799913
